# histone H3K18cr reader activity

Organism: Homo sapiens
Source: Gene Ontology annotations
Aspect: molecular function
Evidence codes: IDA direct assay

A histone reader that recognizes a histone H3 crotonylated at lysine 18.

Genes annotated directly (1):
- BRD3 (bromodomain containing 3): enables, IDA PMID:27105114

Identifier: GO:0140017
Parent terms: is a histone H3 reader activity
